# Sox2 (SRY (sex determining region Y)-box 2) (part 2 of 8)

Organism: Mus musculus
Source: UniBind robust binding sites
Method: ChIP-seq peaks with a well-placed motif match, within 1000 bases of a transcription start site; from most of the collection's experiments

Genes with a site, most supported first, continued:
Fbrsl1, Gm27004, Anapc5, Mlxip, Sumf2, Zp3, Ttyh3, Samtor, Chchd3, Gm43900, Tspan9, U2af2, Apoe, Gm10640, Pih1d1, Aldh16a1, Gm44688, Mex3b, Hikeshi, Arhgef17, Tbc1d10b, Nsmce4a, Mcf2l, Xkr5, Vdac3,
Tcim, ENSMUSG00000110409, Sorbs2, Zfp1, Zfp317, Gm47716, Gm11149, Rcn2, Snupn, Gm38083, Myo6, Gm33460, Ctnnb1, Zfp105, Praf2, Zc4h2, Lipt1, Bivm, Abi2, St8sia4, Cyb5r1, Gm29282, Astn1, Gm24988, Gm10522,
ENSMUSG00000088813, A130010J15Rik, Mtfr2, Tspyl1, Ccdc162, Bend3, Gm31763, Pcsk4, Reep6, Gm38560, Nopchap1, Anks1b, Glipr1l3, Or9r3, A730071L15Rik, Nudcd3, Etaa1, ENSMUSG00000086468, Slc1a4, Canx, Trappc2b, ENSMUSG00000084969, Acly, Dnajc7, Retreg3,
Tubg1, Ubtf, Gm11627, Jpt1, Gm40271, Mir6387, Gm49957, Sypl1, 4933406C10Rik, ENSMUSG00000064663, Gm48296, Gm10432, Gm48444, ENSMUSG00000105580, H1f5, Gm11292, H2ac4, Sirt5, Smad5, ENSMUSG00000098328, ENSMUSG00000098614, ENSMUSG00000098732, Zfp369, Zfp712, ENSMUSG00000114516,
Jmy, Gm48287, F2r, Kdg4, Selenok, Ktn1, Slc7a7, Ngdn, Atp12a, Sucla2, Kbtbd6, Ednrb, Gpr180, Dap, Ndufb9, Tatdn1, Sun2, Gm16576, Dip2b, Copz1, Carhsp1, Ypel1, Arvcf, Yeats2, ENSMUSG00000088049,
Gm49607, A230028O05Rik, Ppp1r2, Dynlt1f, Flywch1, Ube2i, Chtf18, Rpusd1, Trp53cor1, Zfp811, Gm50051, Ptk7, Cimip3, AI661453, Ccnd3, Pja2, Epcam, Gm50091, Gm49970, Reep5, ENSMUSG00000092866, Smim3, Tshz1, ENSMUSG00000089744, Dpp3,
Gm25855, Gm25894, ENSMUSG00000108414, Fads2, ENSMUSG00000096796, Ric1, Sgms1, ENSMUSG00000087579, Pprc1, Acbd5, Gpsm1, Ddx31, Gtf3c4, Spout1, Gpr21, Zeb2os, ENSMUSG00000098566, Cry2, Qser1, Ivd, Shc4, Ncaph, Platr3, Bfsp1, Tm9sf4,
Mir7003, Rps21, Mir3091, Nkain4, Gm14341, Polr3k, Slc7a11, Gm37261, Smc4, Mir7011, Gm43714, ENSMUSG00000105288, Gm25820, ENSMUSG00000064796, Terc, Gm43134, Gm43435, Cenpe, ENSMUSG00000105407, Adgrl2, Myorg, Gm11266, Zbtb8a, ENSMUSG00000066178, Zbtb17,
Gm16079, Nadk, Gm43825, Gm26608, Ift172, Rgs12, Pi4k2b, Anapc4, Ythdc1, Gm11111, Mapk10, Thoc2l, Gm43817, Gm42596, Oas1g, P2rx7, Gtf2ird1, Gm42882, Sh2b2, Zscan21, Mafk, Pdap1, Bud31, ENSMUSG00000097321, Vps50,
Cped1, D630045J12Rik, Casp2, Gm53041, Gm1070, Ino80b, Gmcl1, Gm44036, Zfp9, Adipor2, Gabarapl1, ENSMUSG00000097675, Pyroxd1, Gm43910, Etfbkmt, Mir290a, Clcn4, Mir5620, Vmn1r-ps49, Mzf1, Gm45508, ENSMUSG00000097266, Irgq, Gm53033, Zfp27,
Mir7668, Zfp260, Plekhf1, Ttc23, Sec11a, Gm10610, Picalm, Sbk1, Sh2b1, Zfp696, Ctbp2, Ifitm2, Gm45717, Snapc2, Kat6a, ENSMUSG00000054247, Vps37a, Cnot7, Ankrd37, ENSMUSG00000110374, Palld, Lsm4, Rpl18a, Rbmxl1, Mmaa,
ENSMUSG00000097174, Mylk3, 4921524J17Rik, 1700051O22Rik, Crnde, Bcar1, Gse1, Gm45866, ENSMUSG00000111330, Zfp558, S1pr2, Gm48716, Siae, Dixdc1, Cfap68, Fdxacb1, Isl2, Gm17226, Dppa5a, Ibtk, ENSMUSG00000103715, Gm49209, Map4, Pqbp1, Timm17b,
Ddx3x, Rpl10, Tsix, Arfgef1, Zfp451, Ercc5, Plcl1, ENSMUSG00000099760, Inava, Ivns1abp, ENSMUSG00000100954, Glul, Ier5, Snord78, Gm23212, Lrrc52, Pbx1, Mpz, Sdhc, Dedd, Ephx1, Rab3gap2, Zbtb2, 4930455C13Rik, Gm15963,
ENSMUSG00000087798, Rbms2, Fignl1, Sertad2, Fam161a, Papolg, ENSMUSG00000084769, ENSMUSG00000086536, Usp22, Lrrc75a, Mmgt2, Xaf1, Slfn8, Ints2, Atp5mc1, Mir152, Tmem106a, Arf2, Tmc6, Pum2, Trib2, ENSMUSG00000097580, Lamb1, Nampt, Polr1f,
Eapp, Timm9, 2700049A03Rik, Gm39473, ENSMUSG00000112784, Mideas, 4930474N09Rik, ENSMUSG00000097451, Zscan12, H4c4, H3c1, Serpinb6c, Bicd2, ENSMUSG00000112965, Grk6, Gm35333, Gm47586, Gm47390, Gm28557, Aggf1, Gm26559, 1700084D21Rik, Cadps, Zfp503, Dnah1,
Gm49217, Ddhd1, Mir5131, Rnase4, Ang, Tmem253, Abhd4, Cpap, Dmtn, Osr2, Ccn4, ENSMUSG00000116289, Zfp623, Mapk15, Scrt1, Enthd1, Slc38a2, Nr4a1, Prr13, Apod, Gm25723, Cmss1, Dop1b, ENSMUSG00000023809, Gm50274,
Snrpc, ENSMUSG00000117575, Gm26693, ENSMUSG00000092512, Ppp1r10, Cox7a2l, ENSMUSG00000117446, Ankhd1, 4930445N18Rik, Zfp516, Clcf1, ENSMUSG00000117873, LOC132660285, Sf1, ENSMUSG00000079467, Tmem223, Myrf, Fam111a, Trpm3, ENSMUSG00000092994, Shoc2, Gm50270, Gm13377, ENSMUSG00000078061, Urm1,
Psmd5, Glo1-ps, Epc2, Gm13684, Ckap5, Ttbk2, Spg11, Rnf24, Mkks, Gm56450, Srsf6, Mrpl47, Golim4, Trim2, ENSMUSG00000093390, Crct1, Gm20633, Notch2, Wdr77, Atp5pb, Gm42890, Ptbp2, Elovl6, H2az1, ENSMUSG00000105676,
Odf2l, Virma, Bach2, Rigi, Dnajb5, Cyb5rl, Tut4, ENSMUSG00000094405, ENSMUSG00000087510, Tent5b, Cnr2, Srm, Dpp6, Gm43610, Ppp2r2cos, Smim14, Gm43552, ENSMUSG00000107195, Utp3, Septin11, Gm43797, Ap1s1, Gm43012, Ppp1r9a, Gm23010,
2010310C07Rik, Ccdc126, Gm6559, Hoxaas2, Chn2, Efcab12, Grcc10, Rnu7, Emp1, Gm10203, Zbtb45, Ap2s1, 4732471J01Rik, Akt2, ENSMUSG00000108592, Mrps12, Sars2, Gm44699, Wdr62, ENSMUSG00000087914, AI987944, Gm17102, Josd2, Ap2a1, Tsg101,
ENSMUSG00000086628, Klhl25, Abhd2, Ngrn, Sh3gl3, Gm45089, Tub, Usp47, Tead1, Insc, Tmem219, ENSMUSG00000103925, ENSMUSG00000080058, Elmod2, Heatr3, ENSMUSG00000055968, Mir7071, Mir8110, ENSMUSG00000094086, Birc2, Spa17, Rab11a, ENSMUSG00000095738, Zfp280d, Gm27253,
Tmod3, Tmed3, ENSMUSG00000097777, Pik3cb, Cep63, Anapc13, Atp2c1, Ubp1, ENSMUSG00000052724, Csrnp1, Gm14862, Flna, Gm1720, Fam168b, Kansl3, Cnot11, Cflar, Gm55816, Gm973, Wdr12, Usp37, Ube2f, Phlpp1, Gm20753, ENSMUSG00000054006,
F730311O21Rik, Smg7, Gm37648, Rc3h1, Gm50452, Gm37634, Gm37644, Mndal, Lin9, Mir205hg, Ptprk, ENSMUSG00000111877, Fabp7, Ube2d1, Btbd2, BC025920, Gm34113, Cdk17, Mgat4c, Yeats4, Gm48772, Grip1, Zc3h10, C1d, Ehbp1,
Ahsa2, Gm47279, Mgat4b, Zfp354c, Zfp354b, Zfp39, ENSMUSG00000086063, Natd1, Specc1, Cyb5d1, Naa38, Slc43a2, Phf12, ENSMUSG00000065676, ENSMUSG00000088091, Gm23507, Scpep1os, Ankrd40, Mir3063, Top2a, Rpl38, Arhgdia, ENSMUSG00000102881, Aspscr1, Mfsd2b,
ENSMUSG00000113009, Lratd1, Kcnf1, Gm29541, 1700104L18Rik, Six4, Gm47766, Acyp1, Cipc, Cep170b, Cdca4, D230030E09Rik, Sp8, Lgals8, Mir1983, ENSMUSG00000105839, ENSMUSG00000104997, 1700011B04Rik, Gm33630, 4833439L19Rik, Zfp748, 9430065F17Rik, D730050B12Rik, ENSMUSG00000090004, LOC118568041,
Gm26349, Cdkn3, 4930572G02Rik, ENSMUSG00000115312, Tnfrsf19, 4930449E01Rik, Gm32093, Rpl30, ENSMUSG00000115685, ENSMUSG00000080408, Rhpn1, Maff, Aco2, Phf5a, Siral2, Gm38144, Eif4b, ENSMUSG00000087556, Atp6v1a, Naa50, 6330415G19Rik, Scube3, Sapcd1, Ddah2, Polr1has,
Nfkbie, Hsp90ab1, Mtcl1, Arhgef33, Gm20939, Gm28529, Rnf138, Pcdhga10, Gm26672, Csnk1g3, ENSMUSG00000086607, Txnl1, ENSMUSG00000114210, Mex3c, Smad4, Kcnk7, Snora57, 1810009A15Rik, Mir5136, Gm49416, Osbp, ENSMUSG00000118047, Gm50323, Gm29594, Rab14,
Atf2, Lnpk, Dusp19, Zc3h15, Gm14137, AV039307, Skil, Zmat3, Gm6639, Ccna2, Rab13, ENSMUSG00000104229, Neurog2, Lyrm2, Slc31a2, Gm11414, ENSMUSG00000086413, Ube2uos, Zswim5, Ppcs, Zmynd12, Stk40, Zfp46, ENSMUSG00000093180, Zfp933,
Fbxo44, ENSMUSG00000096936, ENSMUSG00000087768, Abhd1, Rufy3, Cxcl5, E130006D01Rik, Pheta1, ENSMUSG00000104719, Pitpnm2, Tctn2, Clip2, Gm42884, Mrps33, Osbpl3, Hoxa2, 5730596B20Rik, Kbtbd2, ENSMUSG00000108080, ENSMUSG00000088699, Gm43912, Mbd4, Ift122, Gm44076, Parp11,
Klra2, Ldhb, Gm45525, Gm38947, Psg16, Fbxo46, Qpctl, Snrpd2, Bcl3, Sirt2, Nfkbib, 1700020L13Rik, Nphs1os, Zfp788, Odad1, Gm45442, Gm45474, Lrrc28, Fam169b, Idh2, Zfand6, 2310010J17Rik, Inppl1, Folr1, Pgap2,
Sox6, Rnh1, Gm45075, Gm45770, Gpat4, Ap1m1, Gm45640, Smpd3, Gm15655, Gm45746, Gm45494, Cenatac, Leo1, LOC118567674, Ephb1, Impdh2, Cmtm7, Abhd5, Wdr45, Gm45208, Med14, Gm14634, Gm14636, Zic3, Hmgb3,
Mir672, Rpl7, Mir5103, ENSMUSG00000102336, Map2, Igfbp2, Thap4, Csrp1, Crb1, ENSMUSG00000096851, Nmnat2, Teddm2, Mir8114, Soat1, Mgst3, Fbxo30, Prep, Rps19-ps10, Tspan15, Specc1l, Sppl2b, Gng7, Ncln, Nuak1, Gm47962,
Tmpo, Dcn, Pa2g4, ENSMUSG00000085665, 1700030C12Rik, ENSMUSG00000085167, Ccnjl, ENSMUSG00000085926, Trp53, Atp1b2, Fam222b, Smg8, Trim37, Gm11491, Gm22534, Gm11594, Nkiras2, Gm22711, ENSMUSG00000105884, Kcnj16, Mfsd11, Myt1l, Atxn7l1, ENSMUSG00000064489, Gm26709,
Gm47752, Gm26839, Kcnk13, Serpina3i, Ckb, Zfp386, Lyst, Zfp322a, Serpinb1a, ENSMUSG00000100071, Gm48325, Gas1, Spata31, Gm49223, Poc5, Gm48579, Nln, Ndufs4, Emb, Zbtb35, Fhitos, ENSMUSG00000114390, Synpo2l, Mettl17, Sall2,
ENSMUSG00000114720, Mir6541, Dpysl2, Gm5464, Nefl, Xpo7, Rps2-ps6, Mir759, ENSMUSG00000097927, Fbxl3, Pou4f1, Ttc33, ENSMUSG00000087532, Rictor, Lifr, Ly6a, Zfp647, 8430426J06Rik, Ndufa6, Lncppara, ENSMUSG00000116350, Gm49437, ENSMUSG00000116506, ENSMUSG00000090500, Rogdi,
Ntan1, ENSMUSG00000099314, Bmerb1, Ifitm7, Top3b, Tmem41a, Dlg1, Tagln3, Cd47, Nfkbiz, Pdpk1, Lemd2, Kctd20, ENSMUSG00000117080, ENSMUSG00000117050, Gm52987, Polr1h, Gm49834, Pla2g7, Srf, Rpl7l1, Svil, Mir1893, Nrg2, Dele1,
1700086O06Rik, Gm50119, Prelid3a, Mbp, Cyb5a, Esrra, ENSMUSG00000053279, Ifit2, Lcor, Gm50281, Gsto1, Pdcd4, Gm37975, Trdmt1, Vim, Ehmt1, Man1b1, Gapvd1, ENSMUSG00000085599, ENSMUSG00000087205, Arhgap1, Zfp408, Gm13869, Cstf3, Zfp106,
Stard9, Btbd3, E2f1, Rbm38, Taf4, Stmn3, Pld1, ENSMUSG00000098795, Gm35584, Sfrp2, Lmna, S100a16, Vps72, Adamtsl4, ENSMUSG00000095260, Lix1l, Bcl9, Gm43438, Abcd3, Gm35986, Ube2d3, Gbp3, Rab2a, Fsbp, Rngtt,
Gm11934, Col15a1, Tgfbr1, Klf4, Pakap, Pole3, 4933430I17Rik, Gm11216, Mrpl37, Mycl, Ccdc28b, Cdc42, Hspg2, ENSMUSG00000095878, Eno1, ENSMUSG00000085097, Gm25761, Gm9924, Slit2, Sod3, Sel1l3, Fryl, 1700019F05Rik, Gm15985, Aasdh,
Mthfd2l, ENSMUSG00000106492, ENSMUSG00000072762, Ddx54, Cldn4, Prkrip1, Plod3, Znhit1, Gm43533, Zfp800, Nrf1, Gm43748, Cbx3, Gm19764, Usp39, Gm44414, Ccdc174, Gm44712, Gm43067, Iffo1, ENSMUSG00000107694, Mill2, Eid2b, Timm50, Zfp36,
Gm44710, Dmkn, Garre1, Gm12781, 1700028J19Rik, 2410002F23Rik, Gm28496, Izumo2, Tmem86a, Mkrn3, Chsy1, Akap13, Gm45168, Blm, Ccdc90b, Atg16l2, Coq7, Gm16201, Lsp1, Dctn6, Triml2, Clcn3, Cbr4, Gtpbp3, Otud4,
Gapdh-ps16, Katnb1, Zfhx3, Slc36a4, Spc24, Pou2f3, Rps25, Trappc4, Ddx6, Sin3a, Clk3, Kif23, Igdcc3, Gm47430, Tpbg, Zic1, Plscr1, Hyal2, Lrrfip2, Gm49427, Mageb16, Zcchc18, Prdm14, Mir206, Lincmd1,
Il18rap, Nab1, Gm37242, Nbeal1, Mreg, Gm38312, Capn10, Gin1, B230216N24Rik, ENSMUSG00000101386, Aspm, Edem3, 2810414N06Rik, 4930532M18Rik, Dnm3, Uap1, Gm37748, Ppp2r5a, ENSMUSG00000089023, Ahi1, Micu1, Mir5108, Snrpd3, Gucd1, Derl3,
Gamt, ENSMUSG00000112326, Rtcb, Gm48085, Rab21, ENSMUSG00000112301, R3hdm2, Nabp2, ENSMUSG00000083015, ENSMUSG00000085091, ENSMUSG00000055010, Rnf145, ENSMUSG00000049427, Rpl23a, Suz12, Cct6b, Zfp830, Ska2, Prr11, Slc35b1, Gm29477, Cdk5rap3, D030028A08Rik, Gm11630, Msl1,
Krt222, Krt13, Krt42, Snord104, 1810010H24Rik, Wdr45b, Gm28503, Prkar2b, Slc25a21, ENSMUSG00000113031, Rab15, Susd6, Sptlc2, Gm24564, Ppp2r5c, Gm19605, Akr1c14, H3c3, ENSMUSG00000103789, Pak1ip1, A730081D07Rik, Gm36346, Spin1, Gm48488, Ptch1,
Zfp367, Ramacl, Uqcrb, Erbin, Sgtb, Trappc13, Trim23, Shld3, Mtrex, Dhx29, Gm17509, 4833420G17Rik, Hmgcs1, Atg14, Efs, Zmym2, Gm49158, ENSMUSG00000095311, Nipbl, Dnajc21, Gm26766, Gm35248, Azin1, Ago2, Gcat,
Tmem184b, Apobec3, St13, Gramd4, Arsa, Gm16537, Marf1, 9230117E06Rik, Sec22a, Polq, Cct8, B130034C11Rik, Synj1, Tfb1m, 1700102H20Rik, Gm25092, ENSMUSG00000095266, Msln, Mettl26, Syngap1, Gm50017, Notch3, BC051226, Esp8, Supt3,
Abcc10, Ubr2, Slc25a23, Trip10, Gm49862, Lbh, Plekhh2, Gm26612, Ammecr1l, Apc, Pcdhb16, Gm38182, Ppp2r2b, Spink1, Gm50201, St8sia3os, Ctif, Atp9b, Cndp2, Syvn1, Dusp5, ENSMUSG00000083373, Snora17, Snhg7os, Eeig1,
Fmnl2, Gpd2, ENSMUSG00000054181, Gm13572, Bbs5, Gm13647, Map3k20, Serping1, Timm10, Ehf, Rpusd2, Gchfr, B2m, Anapc1, F830045P16Rik, Cds2, Gm36967, Gm14062, Gm14114, Chmp4b, Rab5if, 5430405H02Rik, Ythdf1, Gm25132, Sema6c,
Pex11b, Gm42957, Pdzk1, A230001M10Rik, Rtca, Cxxc4, Trmt10a, Manea, Cnr1, Dnaja1, ENSMUSG00000087142, Nfib, Kdm4a, Ythdf2, Rcc1, Fam110d, E2f2, ENSMUSG00000089244, Psmc2, Dnajc2, Gm16113, 1700096K18Rik, ENSMUSG00000104342, 5830416I19Rik, 9130230L23Rik,
Fip1l1, Prkg2, Wdfy3, Sart3, Iscu, ENSMUSG00000082365, Anapc7, Snrnp35, Zkscan1, Fscn1, Lncpint, Tcaf1, Cntnap2, ENSMUSG00000099270, Ppm1k, Gm44202, 1600020E01Rik, Gm23035, Gm23234, Rpl32, Snora7a, Or6d12, Slc2a3, BC064078, Gprc5a,
Gm15687, Fosb, Clptm1, Zfp180, Snrpa, Actmap, Gmfg, 2200002D01Rik, Zfp536, Gm44818, Nav2, Klf13, Trpm1, Gm29295, Rgma, Chd2, Or14a257, Rab38, Arap1, Trim34a, Cavin3, Gm45667, ENSMUSG00000110207, Plekha7, Gm45792,
Pdzd9, ENSMUSG00000108935, ENSMUSG00000053358, Glrx3, Rassf7, Tssc4, Mir9768, Adam9, Letm2, ENSMUSG00000043794, Saraf, Ints10, Nwd1, Slc10a7, Cbln1, Gm2694, Bbs2, Chtf8, Cmtr2, Mon1b, Snai3, Pard3, Vstm5, Gm23455, Gm22579,
Msantd2, Cbl, Exph5, Nptn, Neo1, ENSMUSG00000052143, Tln2, Rnf111, Phip, Plscr2, Naa80, Plxnb1, Smarcc1, ENSMUSG00000111235, 1700111N16Rik, ENSMUSG00000082106, A230072E10Rik, ENSMUSG00000088000, St18, ENSMUSG00000079671, Ncoa2, Lman2l, Stk25, Elk4, Gm29629,
Plekha6, Ppp1r12b, Gm24086, Cfhr3, Gm38009, Atp1b1, Uck2, ENSMUSG00000102909, Atf6, ENSMUSG00000053925, Ahctf1, ENSMUSG00000073486, Parp1, Gm38268, Dtl, Gm15867, Bclaf1, ENSMUSG00000069713, Rsph4a, Cep57l1, Sec63, ENSMUSG00000091184, Sgpl1, Gm40685, Cabin1,
Gstt3, Gm20441, Gm48495, BC024063, Gm29807, Ntn4, Tmcc3, Gm15666, Csrp2, Zdhhc17, Irak3, Gm30539, ENSMUSG00000098057, Lrp1, Gm29585, Pym1, Morc2a, Tug1, Pes1, Gm22123, Tns3, Gabrb2, Pttg1, Slc22a5, Lyrm7,
Traf4, Slc13a2, Rnf135, Dusp14, Ppm1d, ENSMUSG00000018378, Ankfn1, ENSMUSG00000089404, Scrn2, Gm11572, Atp6v0a1, ENSMUSG00000065944, Map3k14, ENSMUSG00000078635, Limd2, ENSMUSG00000075480, Tmem94, Ubald2, Gm48774, Pxdn, Gm18025, Gm47012, ENSMUSG00000112258, Pnpla8, Gm47096,
Ppp2r3c, Prorp, ENSMUSG00000099250, ENSMUSG00000105145, ENSMUSG00000105398, Mlh3, ENSMUSG00000053499, Heatr1, ENSMUSG00000105109, Phactr1, Gm33958, Gm53045, Zfp998, ENSMUSG00000093587, Irx4, Cenph, Gm48684, Smim15, ENSMUSG00000114519, Ecd, Fam149b, Ear-ps4, Tox4, Rab2b, Acin1,
Lcp1, Slc25a30, Kbtbd7, Diaph3, Gm49218, Gm48970, Zic2, 2610035F20Rik, Mtmr12, ENSMUSG00000115204, Gm49216, Gm19303, Ccn3, Myc, Zfp7, Gm49527, ENSMUSG00000097085, Triobp, Xpnpep3, Sco2, Lrrk2, Rapgef3, ENSMUSG00000100084, Cdc45, Ufd1,
Hira, Mrpl40, Gm37419, Bdh1, Gm15743, Pak2, Sema5b, 4932412D23Rik, Cep97, Filip1l, Krtap13-21, Paxbp1, 4931406G06Rik, Smim11, ENSMUSG00000094843, Tbp, Psmb1, BC002059, Zfp229, Zfp946, Spsb3, Nubp2, Gm50026, Dusp1, Rps10,
Tcp11, Gm50238, Zfp870, Morc2b, Cd320, AA388235, Ly6g6e, Ddr1, Slc29a1, Rrp36, Mdfi, Satb1, Msh2, Ppp1r21, Thoc1, 4921533I20Rik, Gm50289, Gm19500, Gm50352, Lipg, Haus1, Cpt1a, Bbs1, ENSMUSG00000117966, Gm24452,
Bscl2, ENSMUSG00000080659, Klf9, Ptar1, D930032P07Rik, ENSMUSG00000118335, Cuedc2, ENSMUSG00000087485, Celf2, Mastl, Kyat1, Fbxw2, Gm27197, Stk39, Sp5, Frzb, Harbi1, Pax6, 4930412B13Rik, Prnp, Prn, ENSMUSG00000086650, Nrsn2, Bcl2l1, Pxmp4,
Mtcl2, Mafb, R3hdml, Ube2c, ENSMUSG00000086453, Acot8, Zswim3, Gm14261, Dok5, Stmn2, ENSMUSG00000048106, Gm5148, Wwtr1, Ppm1l, Gask1b, Efna1, Aph1a, Mtmr11, ENSMUSG00000106431, Snx7, Gm42514, Gar1, Ccn1, 4930503B20Rik, ENSMUSG00000083887,
Ube2r2, Ccl27a, Atosb, ENSMUSG00000098518, Ctnnal1, ENSMUSG00000085710, L1td1, Plpp3, Nrdc, Gm8439, ENSMUSG00000080929, Akirin1, Nhsl3, Srsf4, Clic4, Dhrs3, Plod1, Mtor, Ube4b, Hes5, Gm20421, Faap20, ENSMUSG00000085352, Mxd4, Zcchc4,
Uchl1os, Gm42734, Gm15710, Gm25290, Hsd17b11, Gm43353, Mir7229, Fam222a, Sirt4, ENSMUSG00000096243, Sbno1, Ubc, Gm10382, Trrap, Sem1, ENSMUSG00000098570, ENSMUSG00000098791, Ift56, Fmc1, Trbv31, Hoxa1, Hotairm1, ENSMUSG00000098537, ENSMUSG00000099068, Hoxa5,
ENSMUSG00000098683, ENSMUSG00000105005, Suclg1, B230319C09Rik, Pcbp1, Plxna1, Scnn1a, Rep15, Leng1, Gm15929, Zfp28, Zik1, Vmn1r80, Pafah1b3, Ggn, Tbcb, Polr2i, Aplp1, Rhpn2, Rps11, Tjp1, Polg, ENSMUSG00000108599, Sema4b, Ccdc89,
Numa1, Mettl9, Tnrc6a, ENSMUSG00000106521, Vkorc1, Tial1, Gm32816, Camsap3, Cdc16, BB014433, Gm45164, Gm30692, Tnks, Cldn22, ENSMUSG00000109944, Zfp866, Gatad2a, Jund, Dcaf15, Gm39234, Psmd7, Cwf19l2, Tmem123, Yap1, Cep57,
Gm31408, Gm27163, ENSMUSG00000111504, Vps11, Elmod1, Rps27l, Foxb1, Hmgcll1, Gm26903, Fbxo9, ENSMUSG00000097241, Prss35, Camkv, Gm37974, Mir425, Pfkfb4, Gm38004, Dhx30, ENSMUSG00000110730, Gm34425, Suv39h1, Utp14a, Map7d3, Klhl4, ENSMUSG00000103067,
Snhg6, Terf1, Jph1, ENSMUSG00000100811, Fastkd2, Mdh1b, ENSMUSG00000073656, ENSMUSG00000094768, Ttll4, Agfg1, ENSMUSG00000093782, Psmd1, Ptpn4, Gm37920, Tmcc2, Pik3c2b, Gm1627, ENSMUSG00000054412, Camsap2, ENSMUSG00000102277, 4930452N14Rik, Gm5532, 1700029M03Rik, Opn3, Chml,
Gm38104, Ints7, Dcph1, Ipcef1, Gm48546, Hey2, Fyn, Gm8055, Gm8948, Sesn1, Tet1, Zwint, Pias4, ENSMUSG00000112110, 4930555G07Rik, Arl1, Gm4925, Lta4h, Snrpf, 4933408J17Rik, Gm18391, ENSMUSG00000112544, Gm18409, Gm23105, Ctdsp2,
Mars1, Esyt1, Rpl41, Tmem198b, Dnajc14, Drg1, Ogdh, Gm24000, ENSMUSG00000081658, Or2t43, Tnk1, Rnasek, Gm21988, Zzef1, Cyb5d2, Dph1, Coro6, Myo18a, Zfp207, Dhx40, Cox11, Stxbp4, Ngfr, Gm11532, Med24,
Mapt, Gm11622, Btbd17, Gm11752, Ccdc57, Gm28192, Nova1, Sec23a, Rhoj, Syne2, Plekhg3, Gm47767, Psen1, Fbln5, Syne3, Dync2i1, Calm5, Gm48356, Ranbp9, Thoc3, Nsd1, Macroh2a1, Mir6369, Dapk1, Irx2,
Gm8447, Mtx3, Arhgef28, Ankra2, Utp15, Gpbp1, Gm48163, Gm7778, Gm49123, Spata13, Trim13, Defb30, Mir3078, Hmbox1, Ints9, Gm4278, 1700108F19Rik, Gm8705, Tyw2, Zfp41, Exosc4, Eif3d, Gm26329, Eif3l, Ddx17,
Polr3h, Poldip3, Rnu12, Mir6392, Mapk12, ENSMUSG00000092978, ENSMUSG00000087397, Kmt2d, Rhebl1, Atg101, Zfp740, Calcoco1, 2610318N02Rik, Mir301b, Rimbp3, Gm49588, Gm16863, Wdr5b, Usf3, Boc, Mir3081, Dzip3, Robo2, ENSMUSG00000097768, Gm34684,
Mrpl18, Tcp1, Acat2, Gm53023, Jmjd8, Atp6v0e, Gm49801, Fkbp5, Slc37a1, ENSMUSG00000118295, Daxx, Brd2, 2300002M23Rik, Sfta2, ENSMUSG00000117011, ENSMUSG00000117009, ENSMUSG00000084583, Ralbp1, Fbxo11, Mpp7, Npc1, Gm10548, Pcdhb3, Pcdhgb1, Pcdhgc3,
Tmed7, Synpo, Csnk1a1, Gm50118, Ctsf, Fam89b, Rps6ka4, Hnrnpul2, Ttc9c, ENSMUSG00000114220, Tut1, Fads1, Tmem109, Gm50173, Zfp518a, Mir8092, Slc25a28, BC037704, ENSMUSG00000118178, Emx2, Cacnb2, Gm13325, Ptf1a, Yme1l1, Ralgds,
Ak1, Rc3h2, Acvr2a, Mbd5, Gm13593, ENSMUSG00000109667, Ssb, Sp3os, Hnrnpa3, Gm24574, Gm13802, Ldlrad3, ENSMUSG00000084870, ENSMUSG00000085222, Eif2ak4, Hypk, Serinc4, Snrnp200, 1810024B03Rik, ENSMUSG00000085911, Pcsk2, Pcsk2os1, Kat14, Pet117, Zfp1001,
Tmem74b, Myh7b, Cnbd2, Scand1, Trp53rka, Prex1, AY702102, ENSMUSG00000078902, Gm14342, Zbtb10, Gm7558, Fndc3b, Kcnmb2, Gm43804, Tm4sf1, Rnf13, Aadac, Tiparp, Rsrc1, Mnd1, Fhdc1, Fbxw7, Dclk2, Mrpl24, Flad1,
ENSMUSG00000077085, Gm37001, Pogz, Cdc42se1, Rprd2, Gm15444, Gstm1, Prmt6, Gm43444, Gm43568, Egf, Dnajb14, Gbp2, 4930519L02Rik, Rpf1, 1810013D15Rik, Cth, C9orf72, ENSMUSG00000084828, Tzmp1, Topors, Mir207, Ubap1, Ptprd, Mllt3,
Dmrta1, Itgb3bp, Pgm1, Gm12741, Cdkn2c, Mob3c, Ppie, Mnmip1, Zfp362, Eya3, Ahdc1, Wasf2, Man1c1, Gm13008, ENSMUSG00000089199, Ldlrad2, 1700095J12Rik, Pla2g5, Ubr4, 9430015G10Rik, Sri, Slc26a5, ENSMUSG00000101678, Gtf3c2, Ppp1cb,
Mrfap1, C030018K13Rik, Klf3, ENSMUSG00000085858, Ankrd17, ENSMUSG00000067101, Aff1, Lrrc8b, Gm42916, Ulk1, Rita1, Tmem120b, Tmed2, Gtf2i, Tmem270, Cldn3, Lrch4, Cnpy4, Taf6, Chlsn, Bri3, Rasl11a, Polr1d, Gm37978, Aoc1,
Evx1os, Gm44233, Gm44281, Mrpl35, Snrpg, ENSMUSG00000101655, Abtb1, Gm15612, 4930512J16Rik, Gm44100, Chl1, Gm44157, Marchf8, Gm44957, Clec4a4, Gm43636, 2810454H06Rik, Etnk1, Zfp628, Vmn1r77, Lncob1, Gsk3a, Ccdc97, Cyp2s1, Gm46015,
Ech1, Spred3, Mir9769, Gramd1a, AW146154, Gm20449, Mir7057, Lins1, Mfge8, ENSMUSG00000108460, Hddc3, Gm44851, Ankrd42, Lrrc51, Art5, Nup98, Trim66, Arl6ip1, Gm44763, Gprc5b, Gm21974, ENSMUSG00000110282, ENSMUSG00000109598, Ifitm1, Nap1l4,
Nadsyn1, ENSMUSG00000073778, Evi5l, Efnb2, ENSMUSG00000040467, Gm44621, Arhgef7, ENSMUSG00000054822, Gm16192, E030037K01Rik, Sap30, Atp13a1, Homer3, Large1, Siah1a, ENSMUSG00000074178, Aktip, ENSMUSG00000110274, ENSMUSG00000110534, Cnot1, ENSMUSG00000110489, Has3, Maf, Usp10, ENSMUSG00000092329,
Gm32856, ENSMUSG00000110691, Cfap300, Maml2, Cep295, Eif3g, Vps26b, Ncapd3, Gm7244, Nectin1, Sdhd, Timm8b, Rdx, Acat1, Acsbg1, Cyp11a1, Snapc5, Hacd3, Snx1, Cep162, Tex264, Gm17040, Rassf1, Ifrd2, Gm16343,
Rbm6, ENSMUSG00000092915, Mir191, ENSMUSG00000089082, Acaa1a, Ndufb11, Rbm10, ENSMUSG00000086173, Mcf2, Gm14769, Gk, Il1rapl1, Rgs20, Vwa3b, Gm16152, AI597479, Tgfbrap1, Poglut2, Gm28323, Trak2, Ctdsp1, Gm28387, Zranb3, Kif21b, Gm15850,
Gm4258, Gm37731, Spta1, Gm36992, Cdc42bpa, Coq8a, Rmnd1, Gm16364, Popdc3, Gm15934, Eif4ebp2, Mir7662, Cdk1, Gm46234, Vpreb3, Zfp938, Pwp1, Atxn7l3b, Rap1b, Gm36208, Ormdl2, Sarnp, Smtn, Gal3st1, Igfbp3,
Gm12022, Rps27a, Clhc1, Nsg2, Ubtd2, Gid4, Atpaf2, Cenpv, Tnfsf13, Pfn1, Crk, Dgke, Utp18, Hoxb6, Mrpl45, B230217C12Rik, Krt25, Gm53036, Rab5c, Coasy, ENSMUSG00000065251, Cdc27, Cyb561, Ftsj3, Psmc5,
Kpna2, Cdc42ep4, ENSMUSG00000085548, ENSMUSG00000086929, P4hb, Gm48886, Gm48227, Odc1, Asap2, Crppa, Dnajb9, Mir5627, Baz1a, Gm20403, Dmac2l, Arid4a, 3110056K07Rik, Lrrc9, Dhrs7, Gm33929, ENSMUSG00000046580, Gphn, Gm48015, Evl, Klc1,
Gm18856, Gm11314, H2bc6, ENSMUSG00000080741, ENSMUSG00000075029, Sox4, Serpinb9b, 4930447K03Rik, Jarid2, Kif13a, Tes3-ps, Gm26651, Adamts16, ENSMUSG00000113631, Gm49564, Pdhb, Fam107a, Gm48239, Gm15913, Chchd1, ENSMUSG00000097577, Wnt5a, Pbrm1, Gnl3, Gnpnat1,
ENSMUSG00000115100, ENSMUSG00000062081, ENSMUSG00000021846, Parp2, Rpph1, Osgep, Apex1, Mzt1, Gm34643, Ndfip2, ENSMUSG00000075465, ENSMUSG00000115811, ENSMUSG00000098595, Trappc9, Pycr3, Scx, Arhgap39, Dmc1, Zc3h7b, Smdt1, Gm20324, Tuba1b, Smarcd1, Larp4, Tarbp2,
Zfp597, ENSMUSG00000116520, Pdxdc1, Mpv17l, Lztr1, Magef1, Phldb2, ENSMUSG00000076360, App, Ltn1, Dynlt1a, Zfp945, Cldn6, Ift140, Cramp1, Nme4, Bag6, Or11a4, Clip4, Gm50392, Cdc23, Ndufa2, ENSMUSG00000065145, Pcdhga8, Gm37165,
Pcdhga11, Sh3rf2, Zfp608, Rps14, Spink13, Map3k11, Pcnx3, Mta2, Lpxn, Gm50277, Fas, Gm50112, Marchf5, ENSMUSG00000117958, Gm26644, Ccdc186, Emx2os, ENSMUSG00000099246, Abi1, ENSMUSG00000082931, Orc4, Wipf1, Chn1, Gm28640, Neurod1,
Clp1, Arfgap2, Ambra1, ENSMUSG00000083951, Them7, Gm29053, Ehd4, ENSMUSG00000087056, Trpm7, Zfp661, Polr1b, Gm38221, Zfp120, Mcts2, 6430550D23Rik, Sack1d, Plcg1, Gm11455, Nfatc2, Zfp972, Srms, Ythdf3, Gm29135, Sox2, D3Ertd751e,
Gm37202, Gm42607, ENSMUSG00000102677, Gm37256, Prcc, Iqgap3, Smg5, ENSMUSG00000087660, Mllt11, Gm43260, Taf13, Slc25a24, Gm19391, Dbt, Frrs1, 1700061I17Rik, Usp53, Selenof, Prkacb, Pigk, Wwp1, Ufl1, Casp8ap2, Fsd1l, Zfp462,
ENSMUSG00000082613, Tlr4, Cdca8, Airim, Marcksl1, Gm12981, ENSMUSG00000101493, Hp1bp3, 4933427I22Rik, Arhgef19, Nppb, Mad2l2, Gm43530, Lrrd1, Srpk2, Gm18038, Abcf2, Il6, Yes1, Gm43852, Ctbp1, Maea, Tbc1d14, Stk32b, Ube2k,
ENSMUSG00000103529, ENSMUSG00000072852, Hopx, ENSMUSG00000060183, Gm2673, ENSMUSG00000097877, Svop, Bcl7a, ENSMUSG00000087336, Denr, Atp6v0a2, Zfp664, Serpine1, Fbxo24, ENSMUSG00000029720, Zdhhc4, ENSMUSG00000089889, Pan3, ENSMUSG00000107271, Exoc4, Gm1401, Gm23435, Stmp1, ENSMUSG00000085696, Actg2,
C87436, Nfu1, Antxr1, ENSMUSG00000108010, ENSMUSG00000108784, Lrig1, Zfp637, ENSMUSG00000108125, Rhno1, Dusp16, Dennd5b, Gm44983, Zfp579, Zfp583, Arhgap35, Dmwd, Nectin2, Pou2f2, Zfp607a, Prr12, Plekha4, Mir6416, Gm10974, ENSMUSG00000087834, Asb7,
Mir9-3, Gm45169, Gm44916, Gm37008, Pgm2l1, Gm34821, Taf10, Rpl27a, Atxn2l, Zfp689, Prss36, Rusf1, Dock1, Taldo1, Tnnt3, Gm44716, Col4a1, Col4a2, Rasa3, Mcph1, Ap3m2, Sfrp1, Ddhd2, Gm17484, Micu3,
ENSMUSG00000110514, Tpm4, Zfp827, Nod2, Slc38a7, Pdp2, Terf2, Mir7075, 6430548M08Rik, Zc3h18, 2310022B05Rik, Fam76b, Raver1, ENSMUSG00000086016, ENSMUSG00000111497, Atp5mg, ENSMUSG00000111241, Scamp2, Clpx, Trip4, Ccnb2, Nedd4, Prtg, Rsl24d1, ENSMUSG00000111774,
Rwdd2a, Pgm3, Tbx18, Adamts7, Dipk2a, Mrps22, Nck1, Rad54l2, Cish, Qrich1, Acvr2b, 1110059G10Rik, Kif15, Wdr13, Bcap31, Abcd1, Ikbkg, Lpar4, Gla, Hnrnph2, Armcx4, B230119M05Rik, Rb1cc1, ENSMUSG00000090031, Snord87,
ENSMUSG00000095780, Gm37591, ENSMUSG00000097083, ENSMUSG00000094497, Col3a1, ENSMUSG00000105211, Ppil3, Nif3l1, Raph1, Ccnyl1, Ikzf2, Bard1, Cryba2, Atg16l1, Gm29538, Gpr35, ENSMUSG00000101952, ENSMUSG00000101179, R3hdm1, Gm37676, Cdk18, Gm37368, Mgat4f, Gm9687, Dhx9,
Gm26224, Prrx1, Gpr161, Ndufs2, Tstd1, Pigm, Ifi203, Fh1, ENSMUSG00000101746, Pacc1, Nup43, Abracl, Taar2, Rwdd1, Smpd2, Ppil6, Nr2e1, ENSMUSG00000111293, 9030612E09Rik, Gm47927, Prdm1, Serinc1, Chst3, Macroh2a2, Gm18777,
Tmem259, ENSMUSG00000095615, Tcf3, Abhd17a, Slc39a3, Thop1, Cactin, Tdg, Mterf2, Gm17745, Cradd, LOC118567817, Tmtc2, Gm15663, Tmem19, Gm47972, Arhgef25, Dctn2, Ptges3, Smarcc2, Ccdc117, Wdpcp, Mdh1, ENSMUSG00000032985, Gabrp,
Nudcd2, Ebf1, Gm37695, Thg1l, Rapgef6, Rai1, Aldh3a2, Fbxw10, Psmb6, Dhx33, Omg, Tefm, Ap2b1, Hnf1b, Znhit3, ENSMUSG00000088184, Dynll2, Gm11592, Psmb3, Fbxl20, Hspb9, 4930417O22Rik, Gm9910, Bahcc1, Actg1,
Slc25a10, Cybc1, Zfp750, ENSMUSG00000084597, Gm47391, Gm49374, Sox11, Gm20208, Gm16267, ENSMUSG00000113370, ENSMUSG00000113209, Klhdc2, Dact1, Rad51b, Erh, Slc39a9, Tgfb3, Gm48008, Gm16596, Ggps1, Arid4b, H2ac10, H3c8, H4c6, H4c2,
Gmnn, Snrnp48, Eef1e1, A330048O09Rik, Gm47513, Cmya5, Lhfpl2, Hexb, ENSMUSG00000114962, Paip1, Nim1k, Atxn7, Oxsm, Gng2, Uqcc5, Ghitm, Gm48975, Slc35f4, Slc39a2, Haus4, ENSMUSG00000100162, Psme1, Dleu2, Ptk2b, Bin3,
Gm48954, Tdrd3, ENSMUSG00000097903, Rimoc1, Gm2093, Gm16311, Zfr, ENSMUSG00000115840, Trio, Gm18092, St3gal1, Adck5, Txn2, Gm49490, Zbed4, Twf1, ENSMUSG00000116223, Mir688, Hoxc10, Hoxc5, D930007P13Rik, Nde1, ENSMUSG00000088758, Bcl6, Ndufb4,
Or5h23, Mir155hg, Zbtb21, Synj2, Zfp948, Zfp13, Uqcc4, Pknox1, Lsm2, Mpig6b, Ly6g6c, ENSMUSG00000086867, ENSMUSG00000118642, Runx2, F630040K05Rik, Slc22a7, Chaf1a, Hdgfl2, Ptprs, Lpin2, ENSMUSG00000117536, Stard4, Epb41l4aos, Gm23639, Ube2d2a
